Organism: Mus musculus
Source: MSigDB 2026.2.Mm, GO biological process

Members (34):
- Cgnl1 (cingulin-like 1)
- F11r (F11 receptor)
- Coro2b (coronin, actin binding protein, 2B)
- Pfn1 (profilin 1)
- Was (Wiskott-Aldrich syndrome)
- Tjp1 (tight junction protein 1)
- Ppfia1 (protein tyrosine phosphatase, receptor type, f polypeptide (PTPRF), interacting protein (liprin), alpha 1)
- S1pr1 (sphingosine-1-phosphate receptor 1)
- Inpp5k (inositol polyphosphate 5-phosphatase K)
- Clasp2 (CLIP associating protein 2)
- Met (met proto-oncogene, receptor tyrosine kinase)
- Frmd7 (FERM domain containing 7)
- Kank3 (KN motif and ankyrin repeat domains 3)
- Tmeff2 (transmembrane protein with EGF-like and two follistatin-like domains 2)
- Wasf2 (WASP family, member 2)
- Rhpn2 (rhophilin, Rho GTPase binding protein 2)
- Oaz3 (ornithine decarboxylase antizyme 3)
- Stmn1 (stathmin 1)
- Arhgap28 (Rho GTPase activating protein 28)
- Arhgef18 (Rho/Rac guanine nucleotide exchange factor 18)
- Ppp1r9a (protein phosphatase 1, regulatory subunit 9A)
- Pak2 (p21 (RAC1) activated kinase 2)
- Myoc (myocilin)
- Tacstd2 (tumor-associated calcium signal transducer 2)
- Arap1 (ArfGAP with RhoGAP domain, ankyrin repeat and PH domain 1)
- Tmsb15b2 (thymosin beta 15b2)
- Arhgap6 (Rho GTPase activating protein 6)
- Dlc1 (deleted in liver cancer 1)
- Kank2 (KN motif and ankyrin repeat domains 2)
- Phldb2 (pleckstrin homology like domain, family B, member 2)
- Pik3r1 (phosphoinositide-3-kinase regulatory subunit 1)
- Kank4 (KN motif and ankyrin repeat domains 4)
- Clasp1 (CLIP associating protein 1)
- Rhpn1 (rhophilin, Rho GTPase binding protein 1)

Set: GOBP_NEGATIVE_REGULATION_OF_STRESS_FIBER_ASSEMBLY
negative regulation of stress fiber assembly
Exact source: GO:0051497
